Organism: Dictyostelium discoideum
Source: Gene Ontology annotations
Aspect: molecular function
Evidence codes: IBA biological aspect of ancestor; IEA electronic annotation

Genes annotated directly (5):
- DDB_G0289235 (hypothetical protein): enables, IEA; IBA
- DDB_G0290181 (HAT repeat-containing protein): enables, IBA
- DDB_G0293412 (hypothetical protein): enables, IEA; IBA
- utp13 (U3 small nucleolar ribonucleoprotein): enables, IBA
- utp6 (U3 small nucleolar ribonucleoprotein): enables, IBA

GO term: U3 snoRNA binding
Binding to a U3 small nucleolar RNA.
Identifier: GO:0034511
Parent terms: is a snoRNA binding
